Organism: Homo sapiens
Source: Gene Ontology annotations
Aspect: biological process
Evidence codes: IEA electronic annotation

Genes annotated directly (1):
- TTPA (alpha tocopherol transfer protein): involved in, IEA

GO term: negative regulation of establishment of blood-brain barrier
Any process that decreases the rate, frequency or extent of the establishment of the blood-brain barrier, a selectively permeable structural and functional barrier that exists between the capillaries and the brain.
Identifier: GO:0090212
Synonyms: negative regulation of establishment of BBB
Parent terms: is a negative regulation of cell development; is a regulation of establishment of blood-brain barrier
Regulates: negatively regulates establishment of blood-brain barrier
